intracellular protein transport
Dictyostelium discoideum, Gene Ontology annotations

The directed movement of proteins in a cell, including the movement of proteins between specific compartments or structures within a cell, such as organelles of a eukaryotic cell.

Identifier: GO:0006886
Parent terms: is a protein transport; is a intracellular transport; part of intracellular protein localization
Child terms with annotated genes: protein import into nucleus (39); protein export from nucleus (15); protein targeting to vacuole (8); protein transport to vacuole involved in ubiquitin-dependent protein catabolic process via the multivesicular body sorting pathway (6); protein import into peroxisome membrane (2); intracellular protein transmembrane transport (28); endosome to plasma membrane protein transport (2)
Aspect: biological process
Evidence codes: IBA biological aspect of ancestor; IEA electronic annotation; IMP mutant phenotype; ISS sequence or structural similarity

Genes annotated directly (3):
- sec31 (WD40 repeat-containing protein): acts upstream of or within, ISS
- vps45 (Sec1-like family protein): involved in, IBA; IEA
- apm1 (clathrin-adaptor medium chain AP-1): acts upstream of or within, IMP PMID:12802059 | involved in, IEA

Genes annotated directly: involved in, IEA (58):
- vps22 (EAP30 family protein)
- ap4b1 (adaptor-related protein complex 4, beta 1 subunit)
- vti1A (v-SNARE family protein)
- ap1g1 (AP-1 complex gamma 1 subunit)
- DDB_G0291406 (hypothetical protein)
- copG (adaptin N-terminal domain-containing protein)
- DDB_G0289571 (hypothetical protein)
- sec24l (hypothetical protein)
- vps16 (hypothetical protein)
- DDB_G0271044 (hypothetical protein)
- ap4e1 (adaptin N-terminal domain-containing protein)
- DDB_G0287543 (BCAP29/BCAP31 family protein)
- copB (adaptin N-terminal domain-containing protein)
- sec61g (protein transport protein SEC61 gamma subunit)
- vps18 (7-fold repeat in clathrin and VPS proteins repeat-containing protein)
- sarB (ARF/SAR superfamily protein)
- exoc6 (exocyst complex subunit 6)
- cnrP (importin 9)
- apm2 (clathrin-adaptor medium chain AP-2)
- vps41 (7-fold repeat in clathrin and VPS proteins repeat-containing protein)
- clc (clathrin light chain)
- DDB_G0269860 (hypothetical protein)
- cog7 (oligomeric Golgi complex component)
- vps39 (citron-like domain-containing protein)
- DDB_G0268116 (hypothetical protein)
- sec61b (protein transport protein SEC61 beta subunit)
- sec24 (hypothetical protein)
- ap2a1-1 (adaptor-related protein complex 2, alpha subunit)
- ap3d1 (adaptor-related protein complex 3, delta 1 subunit)
- xpo1 (chromosome region maintenance protein 1)
- ipo4 (importin 4)
- ap2a1-2 (adaptor-related protein complex 2, alpha subunit)
- DDB_G0285365 (hypothetical protein)
- tnpo (hypothetical protein)
- srpR (signal recognition particle receptor alpha subunit)
- xpo5 (armadillo-like helical domain-containing protein)
- ipo13A (importin 13)
- cpras1 (Ras GTPase domain-containing protein)
- ipo13B (importin 13)
- ap3b-1 (beta adaptin)
- apm3 (clathrin-adaptor medium chain AP-3)
- apm4 (clathrin-adaptor medium chain AP-4)
- DDB_G0280143 (Rab escort protein)
- ap3b-2 (beta adaptin)
- copA (WD40 repeat-containing protein)
- ap1b1 (adaptor-related protein complex 1, beta 1 subunit)
- DDB_G0283001 (hypothetical protein)
- DDB_G0275331 (hypothetical protein)
- vps11 (7-fold repeat in clathrin and VPS proteins repeat-containing protein)
- sarA (ARF/SAR superfamily protein)
- DDB_G0279693 (hypothetical protein)
- chcA (clathrin heavy chain)
- sec23 (hypothetical protein)
- DDB_G0283745 (armadillo-like helical domain-containing protein)
- DDB_G0291838 (hypothetical protein)
- cog3 (Sec34-like family protein)
- copB2 (WD40 repeat-containing protein)
- DDB_G0285113 (hypothetical protein)

Genes annotated directly: involved in, IBA (69):
arfA, arfrp1, arl1, arl5, arrA, arrB, arrC, arrD, arrE, arrF, arrH, arrJ, arrK, arrL, copZ1, cpras2, DDB_G0269052, DDB_G0276007, DDB_G0276239, DDB_G0278443, DDB_G0279285, DDB_G0279731, DDB_G0282017, DDB_G0283011, DDB_G0285711,
DDB_G0286513, DDB_G0290827, DDB_G0292332, DDB_G0292694, DDB_G0293086, empA, empB, empC, rab11B, rab11C, rab14, rab18, rab1A, rab1B, rab1D, rab1E, rab21, rab24, rab32A, rab32B, rab32C, rab5A, rab5B, rab6, rabA,
rabC, rabF1-1, rabF1-2, rabJ, rabP, rabS, rabU, rabW, rabY, rsmM, scfd1, scfd2, sec1, syn10, syn5, syn7B, syn8B, tstD, vps33

Genes annotated directly: involved in, IEA; IBA (10):
syn1A, syn16B, snpC, snpA, syn1B, syn16A, syn7A, vps26, vps26l, DDB_G0279477

Further genes annotated to more specific terms (80):
pex7, pex2, pex5, calA, DDB_G0274915, DDB_G0273149, tom1, tom7, pex10, vps28, nup107, pex3, pex1, fray1, srp14-2, pex12, DDB_G0268790, DDB_G0278973, DDB_G0272294, rab7A, xpo7, vps46, DDB_G0288073, xpo6, nup85,
tom40, nup62, alxA, grpE, vps36, pex6, pex4, romo1, DDB_G0279039, DDB_G0268246, DDB_G0276109, accA, DDB_G0269546, ranB, DDB_G0279045, DDB_G0272200, DDB_G0286541, timm16, nup54, nup98, DDB_G0291650, DDB_G0292886, pex19, nup133, vps8,
mon1, DDB_G0277993, vps37, DDB_G0281747, nup155, fray2, srp14-1, xpo4, srp54, timm17, dnajc19, DDB_G0291892, DDB_G0284133, DDB_G0276413, vps35, nutf2, sec61a, vps15, DDB_G0278271, pex14, DDB_G0292818, sec13, DDB_G0270196, vps25, nup93,
ranA, pex13, DDB_G0273595, DDB_G0269502, DDB_G0272318
